GO term: D-glucarate catabolic process
Species: Escherichia coli K-12
Database: Gene Ontology annotations
Description: The chemical reactions and pathways resulting in the breakdown of D-glucarate, the D-enantiomer of glucarate.
Identifier: GO:0042838
Synonyms: D-glucarate breakdown; D-glucarate catabolism; D-glucarate degradation; saccharate catabolic process; saccharate catabolism
Parent terms: is a carbohydrate catabolic process; is a aldaric acid catabolic process; is a D-glucarate metabolic process
Aspect: biological process
Evidence codes: IBA biological aspect of ancestor; IDA direct assay; IEA electronic annotation; IEP expression pattern

Genes annotated directly (5):
- garK (glycerate 2-kinase 1): acts upstream of or within, IEP PMID:4887503
- garL (alpha-dehydro-beta-deoxy-D-glucarate aldolase): acts upstream of or within, IDA PMID:9772162 | involved in, IEA
- garR (tartronate semialdehyde reductase): acts upstream of or within, IDA PMID:9772162
- gudD (D-glucarate dehydratase): acts upstream of or within, IDA PMID:9772162 | involved in, IDA PMID:11513584; IEA; IBA
- gudX (glucarate dehydratase-related protein): involved in, IBA
